# UBL5

Organism: Homo sapiens
Source: miEAA, NPInter mature

microRNAs (17):
hsa-miR-1224-3p hsa-miR-16-1-3p hsa-miR-18a-3p hsa-miR-18b-5p hsa-miR-199a-5p hsa-miR-199b-5p hsa-miR-212-5p hsa-miR-224-5p hsa-miR-324-3p hsa-miR-330-3p hsa-miR-377-3p hsa-miR-424-5p hsa-miR-4735-5p hsa-miR-491-3p hsa-miR-539-3p hsa-miR-582-3p hsa-miR-877-3p
